Organism: Homo sapiens
Source: Harmonizome dataset PFOCR Pathway Figure Associations 2024
Set type: pathway
Association: protein-pathway associations extracted from figures in published literature
Measurement: association by literature curation

Genes (7):
FADD LTA LTBR RELA TNF TRADD TRAF2

Gene set: PMC1782125__F2
(a)Signal transduction of TNFRI (Pathway Figure Optical Character Recognition, )
Study: PMC1782125
Link: https://pfocr.wikipathways.org/figures/PMC1782125__F2.html
